Organism: Homo sapiens
Source: Enrichr library Rummagene signatures
Set type: gene sets mined from supplementary tables of open-access papers
Resource: https://rummagene.com/

Labelled up (486):
ABCA13, ABCA4, ABCD2, ABHD15, ABRAXAS1, ACP3, ACR, ACRBP, ADAMTS7, ADGB, ADGRE1, ADGRG3, AFP, AGER, AHR, ALDH4A1, ALKBH4, ALOX5, ALPK1, AMDHD2, ANKRD50, ANKRD9, ANO10, AOAH, AP1S2,
APOC1, APOLD1, ARHGAP6, ARHGAP8, ARID5A, ARL8A, ARMC2, ARSB, ART4, ARX, ASB14, ASIC1, ATF3, ATP8B1, ATP8B4, ATRNL1, AXDND1, B3GNT8, B4GALNT2, B4GAT1, BAX, BBS1, BCAS1, BEND6, BIN1,
BRDT, BRSK1, BTNL9, C3, CADM3, CALR3, CARD11, CASK, CASP6, CASS4, CCDC142, CCL2, CCL4, CCL4L1, CCL4L2, CCL5, CCPG1, CCR1, CCR9, CD177, CD226, CD244, CD28, CD38, CD3E,
CD52, CD69, CD79A, CDC42BPG, CDK5, CDKN1A, CEBPD, CEBPE, CELF3, CEP126, CEP85L, CHL1, CHRNE, CHSY3, CIAO2B, CITED2, CITED4, CLEC1B, CLEC4D, CLEC4E, CLEC5A, CLNK, CMTM8, CMYA5, CNDP2,
CNRIP1, COL28A1, COL9A3, COMMD1, CPA3, CPEB2, CPEB3, CPED1, CPM, CPNE1, CRISP3, CRISPLD2, CSF1, CSF3R, CSRP2, CST7, CTSF, CTSG, CUBN, CX3CL1, CXCR3, CYBB, CYP4B1, DDAH2, DEDD2,
DGAT2, DGKI, DGKK, DHRS3, DHRS7, DIRAS2, DLG2, DMAP1, DMKN, DNAH12, DNAH6, DOCK10, DOK3, DPT, DRC9, DSP, DTNA, DTX4, DUSP10, DXO, EBF1, EDARADD, EFCAB5, ELANE, ELOVL7,
ENAH, ENC1, EPHX1, EVI2A, EVL, F10, FAABTP, FADS3, FAM181B, FAM221A, FAM3B, FAR2, FARP1, FAS, FCER1A, FCGRT, FCRL1, FCRL2, FCSK, FFAR2, FGR, FOXP2, GALE, GALNS, GALNT3,
GAPT, GCNT4, GCSAM, GDA, GFRA2, GK5, GLYCTK, GNGT2, GNPTG, GPC2, GPC4, GPR141, GPR15, GPR160, GRAP, GRAP2, GRAPL, GRIN3A, GRM1, GSN, GSTK1, HAAO, HAGH, HCST, HDC,
HECTD2, HS6ST2, HSD11B1, ICOS, ICOSLG, ID2, IGF1, IGSF6, IKBKE, IKZF3, IL13RA1, IL18R1, IL18RAP, IL1R1, IL1R2, IL20RA, IL2RB, IL36R, IL7R, INPP5B, IRAG1, ITGA2, ITGB3, JAML, JPH1,
KCNIP3, KCNJ15, KCNJ2, KCNJ5, KCNK12, KDR, KIAA1217, KIF17, KLF2, KLF7, KLHL32, KLK8, KREMEN1, KRT80, LCA5, LCN2, LIN28A, LIPH, LRP1, LRP11, LRRC27, LTB4R, LYPD6B, M1AP, MAGI2,
MAP2, MCEMP1, MED26, MEFV, MEST, MEX3B, MGAM, MIEF2, MILR1, MNDA, MOCOS, MPO, MPPE1, MREG, MRPL21, MS4A1, MS4A3, MSR1, MSRB1, MSRB2, MTRF1, MUC5B, MUS81, MYL11, MYLK3,
NCAM1, NCAM2, NCF1, NCF1B, NCF1C, NEDD9, NEUROD4, NIBAN3, NKAPL, NKG7, NLRC4, NLRP3, NR4A2, NR6A1, NRG1, NRG2, NRGN, NRP2, NUCB2, NUDT12, NXPH1, OLR1, OMP, ORM1, ORM2,
OSM, OTOGL, OTULINL, P2RY6, PAFAH1B3, PAX5, PCDH7, PCED1B, PCYT1B, PDCD1LG2, PDGFC, PDGFRB, PEF1, PGLYRP1, PGR, PIGF, PIK3R6, PIM2, PKD1L3, PLAC8, PLEK, PLXNB3, PMEL, PNPLA1, PODNL1,
POLR2J, POLR2J2, POLR2J3, POU2AF1, PPBP, PPP1R13L, PPP2R5D, PPP3CC, PRDM1, PROM1, PROS1, PRSS57, PRUNE2, PTGS2, PWWP3B, PYHIN1, RAB19, RAB36, RAB4A, RAB7B, RAG1, RAG2, RANBP3L, RAPGEF3, RASGRP3,
RASIP1, RBFOX1, RBM4, REL, RGCC, RGS2, RHOJ, RNASEH1, RNF150, RNLS, ROBO3, ROPN1L, RORC, RPS6KA2, RSPH4A, RSPH9, RTN4RL1, RUFY4, RUNX1T1, RUSC1, S100A4, S100A8, SATB1, SCIN, SCN11A,
SCN3B, SELE, SEMA6B, SEPHS2, SERPINE2, SGMS2, SGSM2, SH3TC1, SHANK2, SHE, SIAE, SLAMF7, SLC15A2, SLC26A9, SLC28A2, SLC2A8, SLC31A2, SLC35D3, SLC43A2, SLC6A9, SLC7A8, SLCO4C1, SLPI, SMIM3, SNAP47,
SNX20, SNX31, SNX7, SOCS1, SORL1, SOX5, SPA17, SPAG6, SPEF2, SPIN4, SPR, SPRY2, SQOR, SRGAP2, ST8SIA1, ST8SIA6, STIMATE, STING1, STOML2, STX18, STX8, SUOX, SYTL2, TAGLN, TBC1D2,
TBC1D30, TCF7, TCN2, TCP11, TECPR1, TERB1, TESPA1, TG, TGM3, THBD, THSD7B, TIAM2, TLR7, TLR8, TLR9, TM6SF1, TMC8, TMEM106A, TMEM144, TMEM220, TMEM243, TMEM258, TMEM51, TMEM52B, TMEM74B,
TMEM86A, TMIGD3, TNNT1, TOX, TREM2, TRIM16, TRIM16L, TRIM2, TRIM68, TRIM9, TRPS1, TSPAN2, TSPO, TTC21A, TTN, TULP4, TXLNB, UBASH3A, UBLCP1, USP18, USP35, USP41P, VAMP1, VANGL1, VARS2,
VLDLR, VPREB3, VPS33A, VPS37C, VSIG10L, XDH, ZCCHC24, ZCWPW1, ZDHHC7, ZFP3, ZNF250

Gene list: PMC6627005-mmc2.xlsx-BM Up 2-Gene Symbol
Study: PMC6627005
